GO term: regulation of cell differentiation
Species: Dictyostelium discoideum
Database: Gene Ontology annotations
Description: Any process that modulates the frequency, rate or extent of cell differentiation, the process in which relatively unspecialized cells acquire specialized structural and functional features.
Identifier: GO:0045595
Parent terms: is a regulation of developmental process; is a regulation of cellular process
Regulates: regulates cell differentiation
Child terms with annotated genes: regulation of sorocarp stalk cell differentiation (18); negative regulation of cell differentiation (8); positive regulation of cell differentiation (10); regulation of cell development (1); regulation of sorocarp spore cell differentiation (36)
Aspect: biological process
Evidence codes: IEA electronic annotation; IGI genetic interaction; IMP mutant phenotype

Genes annotated directly (11):
- DDB_G0290617 (FNIP repeat-containing protein): acts upstream of or within, IMP (regulates sporulation; part of chimeric sorocarp development) PMID:23298336
- dimA (hypothetical protein): involved in, IMP PMID:14729573
- dmtA (O-methyltransferase family 2 protein): acts upstream of or within, IMP PMID:11163223
- fbxA (F-box-containing protein): acts upstream of or within, IMP PMID:10725352; IMP PMID:10898960
- gpaH (G-protein subunit alpha 8): involved in, IMP (occurs in DDANAT:0000404) PMID:23665473
- mkcA (MKC subfamily protein kinase): acts upstream of or within, IGI with tagB PMID:8986798
- pkaR (protein kinase A regulatory subunit): involved in, IEA
- pyk3 (DPYK family protein kinase): involved in, IMP (part of DDANAT:0000092) PMID:18657170
- rtoA (hypothetical protein): involved in, IMP (occurs in DDANAT:0000405; occurs in DDANAT:0000406; part of mitotic cell cycle; part of response to starvation) PMID:8951083
- stkA (GATA zinc finger domain-containing protein 1): acts upstream of or within, IMP PMID:8898200
- tagA (ABC transporter B family protein): acts upstream of or within, IMP PMID:12756178; IMP PMID:17056744

Further genes annotated to more specific terms (48):
DDB_G0288547 culB grlE yelA DDB_G0280089 dhkE DDB_G0289789 DDB_G0283373 snfA docA warA rzpA DDB_G0279405 DDB_G0292148 DDB_G0283453 DDB_G0283595 cmfA DDB_G0273727 prmt1 pks2 alxA lkb1 DDB_G0273201 DDB_G0288495 calA
DDB_G0290685 DDB_G0273091 dio3 gxcKK dimB gtaG DDB_G0277239 pkaC rcdK srfC DDB_G0280299 pats1 rasG DDB_G0287153 pldB DDB_G0273809 psiA pinA DDB_G0290959 acaA DDB_G0278585 hbx4 cnbA
